Disease: maturity-onset diabetes of the young type 4
Species: Danio rerio
Database: Alliance of Genome Resources disease annotations
Description: A maturity-onset diabetes of the young that has material basis in mutation in the PDX1 gene on chromosome 13q12.2.
Identifier: DOID:0111103
Synonyms: maturity-onset diabetes of the young 4; maturity-onset diabetes of the young, type IV; MODY4; MODY, type 4
Parent terms: is a maturity-onset diabetes of the young
Evidence codes: IEA electronic annotation

Associated genes (1):
- pdx1 (pancreatic and duodenal homeobox 1): implicated via orthology, IEA based on PDX1 (Hsa), Pdx1 (Mmu)
